Set: HCC1187-breast
Species: Homo sapiens
Database: Enrichr library Achilles fitness
Set type: genes whose shRNA knockdown changes the fitness of a cancer cell line more than in other lines
Resource: http://www.broadinstitute.org/achilles

Fitness increased (197):
SMC1A, LOC441528, ZRANB2, H4C13, IL1RAP, TNFSF15, CACNA1F, NXF1, ASPH, RFC1, IRX3, ARCN1, TMX3, RNASEH2A, SYT9, IL26, NPTN, ALG12, TBC1D25, CKAP5, PIK3R1, INHBB, TNFSF12-TNFSF13, SLC16A5, SLC26A6,
KLK1, EFHC1, IL1B, PTPRC, RAB43, DNASE1L2, MTG2, NIN, SLC6A9, SLC39A13, TMED2, USP40, CD209, COL5A2, AASDHPPT, RAB35, UNKL, VHLL, TEAD3, PBX1, H2AC8, KAT7, COPA, MICU3, PAQR4,
EZR, ABCC13, MNT, ITGA4, RACGAP1, CYP2B6, PREPL, PPP2CA, FBXO21, FFAR2, CYP2C9, MAN1A2, SOX14, PCDHA10, PCDHAC1, EIF2B3, GCKR, RARS2, AMY2B, REG3A, GRK7, TRIM24, OR1B1, SEC24B, BRD8,
CRMP1, IL25, COPS5, ZNF791, GALNS, ITGB4, KCNJ4, TRIM45, ELP3, BTAF1, CLSTN2, MORC3, SPOCK3, RPP25, TTLL4, CHRNB2, SLC25A20, GGH, RSPO3, SLIT2, PLCD3, RASAL1, ETFDH, SRP19, ADD1,
FGFR1, EFNA3, HRK, MLC1, TMEM243, APOM, H4C14, CYP2R1, APOO, FZD8, HAUS1, RAB10, AGBL3, MXD3, IFT54, SDS, RBM8A, OR2T1, RPS9, CLDN18, COX8A, PPP2R2A, TAS2R42, CX3CL1, IL1R1,
ZNF800, NR2F6, PAFAH1B1, CYP17A1, APPBP2, CELA2B, H4C15, CNNM4, ITGB3BP, UBE3A, PPIH, GTPBP3, GALNTL5, ADGRD2, CXCR6, GPR31, CENPF, SIRT1, RHOV, RPGR, OXSM, TNPO3, LHX5, OR2S2, PCDH15,
COPE, SCRT1, HSD11B2, KLHL9, ARHGAP24, HSD17B12, ARHGAP1, SLC6A16, PEX1, ITGA2B, MNX1, KRTAP10-5, PRPF3, OTUB2, MFAP1, TMED3, TYROBP, OXCT1, CDC37, MCM6, MOGAT1, PIK3CD, FNDC3B, SYTL2, NUDT1,
TUBB, POLR3G, WNK1, ADARB2, PHF11, ATG4B, IFT27, GPR142, SEM1, SLC5A11, PMM1, SLC31A1, ZNF571, SF3B4, FBXL20, ARHGEF12, OGFOD2, SCAP, PSMD11, GALNT7, OR5AU1, NELL1

Fitness decreased (149):
GAP43, ZNF610, PKM, DDHD2, CASP14, CDKN1A, SOX7, CFD, ABCC3, RNF39, FCGR2B, BRCA1, DHX30, ARHGAP17, CELF3, LARS1, MAT1A, THBS1, ZMYM1, FIP1L1, TPO, DDX17, ARHGDIG, PRPF6, PHACTR1,
LOC731605, LYN, LPAR4, TMEM94, ENSA, AKT1, IGFBP5, PPP4C, SEC22C, RICTOR, OIP5, RBBP4, PSMB3, OR2L13, HSPA14, ANP32B, SPR, GATAD2A, COMT, PER2, RAB11FIP3, SLC17A2, ROCK2, KHSRP, TOP2A,
CRYBB2, NOS2, NPY4R, ZNF208, ZNF234, GOT2, UBQLN4, NEDD8, PRDM4, RBX1, CENPA, CLK2P1, FOXP2, RYR2, TCOF1, NCBP2, NUMB, IL12RB1, STK17B, VTA1, MYO18A, TMEM209, MAD1L1, ELL, ZNF721,
TRMT1, HCCS, SUZ12, NUP54, AURKB, FOXK1, RNF181, ZNF766, USP9X, ATP5PB, C1QBP, GBX1, POLD1, F2, KATNB1, OR52L1, LUC7L2, HNF4G, PKN1, MGAT3, PIK3R5, PSMC5, UBE2R2, BCLAF1, MED1,
AIRE, ZMIZ1, FBXO17, CCNB1, GNE, SLC25A3, TRIM7, PPARD, PHAX, CSE1L, FGF17, MRPL38, EIF2D, CD58, PRKAR1A, ADK, KRT13, NES, CBX4, MKRN1, FXYD7, PIR, CIRSR, CIC, ZNF462,
CYBA, NDUFS7, DNM1P46, ZNF573, EME1, PFAS, SNAPC2, PPP1R10, PRDX6, SLC37A1, IMPG2, RASL11B, KAT2A, CELA1, PITPNM1, ABCB5, MYO1A, PSKH1, ATP5MF-PTCD1, MIB1, YES1, SOX9, MAP3K7CL, LMBR1
